# Sleep-Disordered Breathing

Organism: Homo sapiens
Source: DisGeNET, all sources
Class: Disease or Syndrome

Score 0.3 or more (1):
- BCHE (butyrylcholinesterase)

Score below 0.1, mostly text-mined (64):
- APOE (apolipoprotein E)
- REM1 (RRAD and GEM like GTPase 1)
- ERCC8 (ERCC excision repair 8, CSA ubiquitin ligase complex subunit)
- CSH1 (chorionic somatomammotropin hormone 1)
- CSH2 (chorionic somatomammotropin hormone 2)
- HSPA9 (heat shock protein family A (Hsp70) member 9)
- CPAP (centrosome assembly and centriole elongation protein)
- LEP (leptin)
- MAP6 (microtubule associated protein 6)
- TSPAN31 (tetraspanin 31)
- NANS (N-acetylneuraminate synthase)
- FXYD1 (FXYD domain containing ion transport regulator 1)
- COPD (Pulmonary disease, chronic obstructive, severe early-onset)
- SERPINA3 (serpin family A member 3)
- ACP3 (acid phosphatase 3)
- ACTG1 (actin gamma 1)
- ACTG2 (actin gamma 2, smooth muscle)
- ADORA1 (adenosine A1 receptor)
- APP (amyloid beta precursor protein)
- AR (androgen receptor)
- CD14 (CD14 molecule)
- CRP (C-reactive protein)
- CST3 (cystatin C)
- DECR1 (2,4-dienoyl-CoA reductase 1)
- DMD (dystrophin)
- EPO (erythropoietin)
- GH1 (growth hormone 1)
- IFNG (interferon gamma)
- IL6 (interleukin 6)
- IL17A (interleukin 17A)
- NR3C2 (nuclear receptor subfamily 3 group C member 2)
- NEFL (neurofilament light chain)
- NPPC (natriuretic peptide C)
- NPR2 (natriuretic peptide receptor 2)
- REG3A (regenerating family member 3 alpha)
- SERPINF2 (serpin family F member 2)
- REN (renin)
- SLC5A2 (solute carrier family 5 member 2)
- CDKL5 (cyclin dependent kinase like 5)
- TLR2 (toll like receptor 2)
- TNF (tumor necrosis factor)
- TPO (thyroid peroxidase)
- IL1R2 (interleukin 1 receptor type 2)
- FGF23 (fibroblast growth factor 23)
- ASAP2 (ArfGAP with SH3 domain, ankyrin repeat and PH domain 2)
- APLN (apelin)
- ADIPOQ (adiponectin, C1Q and collagen domain containing)
- FHL5 (four and a half LIM domains 5)
- CYSLTR1 (cysteinyl leukotriene receptor 1)
- MRPS30 (mitochondrial ribosomal protein S30)
- PAPOLA (poly(A) polymerase alpha)
- SP140 (SP140 nuclear body protein)
- ACOT7 (acyl-CoA thioesterase 7)
- PDAP1 (PDGFA associated protein 1)
- TUSC2 (tumor suppressor 2, mitochondrial calcium regulator)
- ASAP1 (ArfGAP with SH3 domain, ankyrin repeat and PH domain 1)
- MTPAP (mitochondrial poly(A) polymerase)
- RETN (resistin)
- CYSLTR2 (cysteinyl leukotriene receptor 2)
- SESN2 (sestrin 2)
- ACTBL2 (actin beta like 2)
- POTEKP (POTE ankyrin domain family member K, pseudogene)
- POTEM (POTE ankyrin domain family member M)
- PTLS (Potocki-Lupski syndrome)

UMLS: C4551689
